Organism: Sus scrofa
Source: Gene Ontology annotations
Aspect: cellular component
Evidence codes: IBA biological aspect of ancestor

Genes annotated directly (1):
- PEX14: part of, IBA

GO term: peroxisomal importomer complex
A protein complex responsible for transporting proteins into the peroxisomal matrix. An example of this complex is Pex14 found in S. cerevisae which has 9 core components and 12 transient interaction partners.
Identifier: GO:1990429
Synonyms: peroxisomal import pore; peroxisomal protein import machinery
Parent terms: is a transporter complex
